Dendritic cell, Molar
Homo sapiens, CellMarker 2.0

Cell Ontology: CL:0000451
Papers: A single-cell interactome of human tooth germ from growing third molar elucidates signaling networks regulating dental development. Cell & bioscience 2021 (PMID 34600587)
Tissue: Molar
Condition: normal

Marker genes (1):
- CD1C (CD1c molecule): experiment (PMID 34600587)
